rhabdoid cancer
Homo sapiens, Rat Genome Database disease ontology annotations

A childhood kidney neoplasm that is located in the kidney, liver, muscle, heart, lung, soft tissues, skin and central nervous system.

Identifier: DOID:3672
Synonyms: malignant rhabdoid tumour; rhabdoid sarcoma; rhabdoid tumor; rhabdoid tumors
Parent terms: is a childhood kidney cancer; is a Complex and Mixed Neoplasms
Child terms with annotated genes: atypical teratoid rhabdoid tumor (4)
Evidence codes: EXP inferred from experiment; IAGP association of genotype and phenotype; IEP expression pattern

Genes annotated directly (3):
- MYC (MYC proto-oncogene, bHLH transcription factor): IEP PMID:20212451
- PGBD5 (piggyBac transposable element derived 5): EXP from CTD PMID:28504702
- SMARCB1 (SWI/SNF related BAF chromatin remodeling complex subunit B1): EXP from CTD PMID:25009291; IAGP PMID:9671307; IEP PMID:16528370

Further genes annotated to more specific terms (3):
- GPC3 (glypican 3)
- NRAS (NRAS proto-oncogene, GTPase)
- TERT (telomerase reverse transcriptase)
